# (R)-PINOCEMBRIN

Organism: Homo sapiens
Source: DGIdb

Targets (4):
- CYP2C9 (cytochrome P450 family 2 subfamily C member 9): DTC
- CYP2C19 (cytochrome P450 family 2 subfamily C member 19): DTC
- CYP3A4 (cytochrome P450 family 3 subfamily A member 4): DTC
- CYP2D6 (cytochrome P450 family 2 subfamily D member 6 (gene/pseudogene)): DTC
